Set: acyl-CoA hydrolase activity
Species: Homo sapiens
Database: Harmonizome dataset GO Molecular Function Annotations 2023
Description: Catalysis of the reaction: acyl-CoA + H2O = CoA + a carboxylate. (Gene Ontology, GO_0047617)
Link: http://amigo.geneontology.org/amigo/term/GO:0047617
Set type: molecular function
Association: gene-molecular function associations from curated gene annotations
Measurement: association by literature curation

Genes (21):
- ABCD1 (ATP binding cassette subfamily D member 1)
- ABCD2 (ATP binding cassette subfamily D member 2)
- ABCD3 (ATP binding cassette subfamily D member 3)
- ACAA2 (acetyl-CoA acyltransferase 2)
- ACOT1 (acyl-CoA thioesterase 1)
- ACOT11 (acyl-CoA thioesterase 11)
- ACOT13 (acyl-CoA thioesterase 13)
- ACOT2 (acyl-CoA thioesterase 2)
- ACOT4 (acyl-CoA thioesterase 4)
- ACOT6 (acyl-CoA thioesterase 6)
- ACOT7 (acyl-CoA thioesterase 7)
- ACOT8 (acyl-CoA thioesterase 8)
- ACOT9 (acyl-CoA thioesterase 9)
- ACSBG2 (acyl-CoA synthetase bubblegum family member 2)
- BAAT (bile acid-CoA:amino acid N-acyltransferase)
- LOC344967 (acyl-CoA thioesterase 7 pseudogene)
- MBLAC2 (metallo-beta-lactamase domain containing 2)
- PLA2G6 (phospholipase A2 group VI)
- PPT1 (palmitoyl-protein thioesterase 1)
- THEM4 (thioesterase superfamily member 4)
- THEM5 (thioesterase superfamily member 5)
